Gene list: SPRED2
Species: Homo sapiens
Database: Harmonizome dataset Pathway Commons Protein-Protein Interactions
Description: sprouty-related, EVH1 domain containing 2. SPRED2 is a member of the Sprouty (see SPRY1; MIM 602465)/SPRED family of proteins that regulate growth factor-induced activation of the MAP kinase cascade (see MAPK1; MIM 176948) (Nonami et al., 2004 [PubMed 15465815]).[supplied by OMIM, Mar 2008] (NCBI Entrez Gene Database, 200734)
Link: http://www.ncbi.nlm.nih.gov/gene/200734
Set type: interacting protein
Association: protein-protein associations from low-throughput or high-throughput protein-protein interaction data
Measurement: association by data aggregation

Genes (9):
CBL, ELAVL1, KIT, NBR1, RHOA, SQSTM1, TESK1, UBC, ZDHHC17
